Organism: Arabidopsis thaliana
Source: Gene Ontology annotations
Aspect: biological process
Evidence codes: IBA biological aspect of ancestor; IEA electronic annotation; IEP expression pattern; IMP mutant phenotype; TAS traceable author statement

Genes annotated directly (27):
- AT3G21670 (Major facilitator superfamily protein): involved in, IBA
- AT4G15660 (Thioredoxin superfamily protein): acts upstream of or within, IEP PMID:26662603
- POM1 (Chitinase family protein): involved in, IMP PMID:20007445
- AT4G24715: involved in, IEA; IBA
- BT2 (BTB and TAZ domain protein 2): acts upstream of or within, IEP PMID:19525324
- AT1G20640 (Plant regulator RWP-RK family protein): involved in, IEP PMID:34813707
- WR3: acts upstream of or within, IEP PMID:16415212 | involved in, IEA; IBA
- NRT2:1: acts upstream of or within, IEP PMID:16415212
- NRT1.5: acts upstream of or within, IEP PMID:18780802
- AT3G60320 (bZIP domain class transcription factor (DUF630 and DUF632)): acts upstream of or within, IEP PMID:26744214
- AT4G15700 (Thioredoxin superfamily protein): acts upstream of or within, IEP PMID:26662603
- AT3G62930 (Thioredoxin superfamily protein): acts upstream of or within, IEP PMID:26662603
- CIPK8 (CBL-interacting protein kinase 8): acts upstream of or within, IEP PMID:18798873; IMP PMID:18798873
- AT1G76350 (Plant regulator RWP-RK family protein): involved in, IEP PMID:34813707
- AT4G15690 (Thioredoxin superfamily protein): acts upstream of or within, IEP PMID:26662603
- AT3G62950 (Thioredoxin superfamily protein): acts upstream of or within, IEP PMID:26662603
- AT4G15680 (Thioredoxin superfamily protein): acts upstream of or within, IEP PMID:26662603
- NLA (SPX (SYG1/Pho81/XPR1) domain-containing protein): acts upstream of or within, IMP PMID:17355433
- NRT1.1: acts upstream of or within, IMP PMID:17148611 | involved in, IBA
- AGL44 (AGAMOUS-like 44): involved in, IMP PMID:9430595
- PGM: acts upstream of or within, IEP PMID:15333754 | involved in, IEP PMID:17951451
- CLC-A (chloride channel A): acts upstream of or within, IMP PMID:10758477
- CGA1 (cytokinin-responsive gata factor 1): involved in, TAS PMID:16262716
- AT1G03020 (Thioredoxin superfamily protein): acts upstream of or within, IEP PMID:26662603
- NLP7 (NIN like protein 7): acts upstream of or within, IMP PMID:18826430
- NIR1 (nitrite reductase 1): acts upstream of or within, IEP PMID:20444232 | involved in, IBA
- NRT1.8: acts upstream of or within, IEP PMID:20501909

Further genes annotated to more specific terms (6):
- AFB3 (auxin signaling F-box 3)
- CNGC15 (cyclic nucleotide-gated channel 15)
- NRT2.2
- NRT2.3
- NRT2.4
- NRT2.6

GO term: response to nitrate
Any process that results in a change in state or activity of a cell or an organism (in terms of movement, secretion, enzyme production, gene expression, etc.) as a result of a nitrate stimulus.
Identifier: GO:0010167
Parent terms: is a response to nitrogen compound; is a response to oxygen-containing compound
Child terms with annotated genes: cellular response to nitrate (9)
